Relations of Homo sapiens HCRTR1 in MSigDB transcription factor motif sets, through Pathway Commons

HCRTR1 has its expression controlled by ESRRA; MAZ; MYOD1; TCF3; ZEB1.